Organism: Homo sapiens
Source: Harmonizome dataset GAD Gene-Disease Associations
Set type: disease
Association: gene-disease associations curated from genetic association studies
Measurement: genetic association by data aggregation from genome-wide association and other genetic association studies

Genes (133):
LMAN1, PRDM1, KIR2DL1, CYP17A1, IL4, HLA-DQB1, HLA-DMB, HLA-DQA1, TNFRSF1B, CYP2D6, SOCS6, CYBA, ITGA2B, UBE2L3, MTHFR, IL4R, HLA-DRB3, IL18, KIR2DS1, FCGR3A, BCL2, FCGR2A, CD22, C3, CYP2C19,
PTPN13, HLA-DRB5, IKZF1, CD40LG, PRL, CTLA4, PXK, PHRF1, WDFY4, TRIM21, TLR5, IFNG, KIR2DL3, CD19, IFNGR2, GSTM1, BANK1, FASLG, NOS2, IL1A, FCGR3B, KIR3DS1, CYP1A1, C4B, CD46,
NTNG2, NOS3, KIR3DP1, CR1, SLC15A4, TNFAIP1, KIR2DS2, RASGRP3, SPP1, IRF5, SERPINE1, KIR3DL3, IL1B, VDR, TNFRSF1A, MBP, ITGAM, SHBG, IFNGR1, FCER1G, TNFSF4, IL1RN, HLA-DRB1, IL6, CFB,
KIR2DL4, PDCD1, TNFAIP3, TYK2, ANP32B, LRRC18, MECP2, HLA-DRA, C4A, DNASE1, C5, KIR2DS5, STAT4, FAS, FAM167A, NEGR1, TAP2, MICA, FCGR2B, IL10, MDGA2, KIR2DL5A, HIC2, TNF, MBL2,
CCL17, CXCL8, SELE, TNIP1, CEBPB, CXCL12, ACE, CCL2, TAP1, KIR3DL1, KIR3DL2, HLA-DMA, PRLR, LTA, TNPO3, C2, KIR2DP1, GHR, NOD2, NAT2, HLA-DRB4, ETS1, ATG5, KIR2DS4, PTPN22,
TRAF1, KIR2DL2, YWHAB, APOH, KIR2DS3, BLK, ITGAX, DUSP1

Gene list: systemic lupus erythematosus
A lupus erythematosus that is an inflammation of connective tissue marked by skin rashes, joint pain and swelling, inflammation of the kidneys and inflammation of the tissue surrounding the heart. (Human Disease Ontology, DOID_9074)
